ALDH3B2
Homo sapiens, miEAA, miRTarBase mature

microRNAs (3):
hsa-miR-124-3p, hsa-miR-148b-3p, hsa-miR-7-5p
